Organism: Mus musculus
Source: MSigDB 2026.2.Mm, GO biological process

Members (45):
Adig, Aup1, Bscl2, Cds1, Cds2, Chka, Cidea, Cideb, Cidec, Clstn3, Dab2ip, Ddhd2, Fabp1, Fabp2, Fabp4, Faf2, Fitm1, Fitm2, Kat5, Ldaf1, Ldah, Mospd2, Negr1, Pisd, Pla2g4c,
Plin2, Plin3, Plin5, Pnpla2, Pnpla3, Ppia, Ppid, Prkaa1, Prkaa2, Ptgfrn, Rab18, Rab3gap1, Rab40c, Rnf213, Smim22, Spart, Sqle, Tbc1d20, Tspo2, Zfyve1

Set: GOBP_LIPID_DROPLET_ORGANIZATION
lipid droplet organization
Exact source: GO:0034389
